GMP synthase (glutamine-hydrolyzing) activity
Candida parapsilosis CDC317, Gene Ontology annotations

Catalysis of the reaction: ATP + XMP + L-glutamine + H2O = AMP + diphosphate + GMP + L-glutamate + 2H+.

Identifier: GO:0003922
Parent terms: is a carbon-nitrogen ligase activity, with glutamine as amido-N-donor
Aspect: molecular function
Evidence codes: IEA electronic annotation

Genes annotated directly (1):
- URA2 (bifunctional carbamoylphosphate synthetase/aspartate transcarbamylase): enables, IEA
